# cofactors

Organism: Homo sapiens
Source: Harmonizome dataset GeneRIF Biological Term Annotations
Set type: biological term
Association: gene-biological term associations from literature-supported statements describing functions of genes
Measurement: association by literature curation

Genes (104):
- HFE (homeostatic iron regulator)
- IRF5 (interferon regulatory factor 5)
- NFKB1 (nuclear factor kappa B subunit 1)
- BCO1 (beta-carotene oxygenase 1)
- SLC40A1 (solute carrier family 40 member 1)
- F5 (coagulation factor V)
- UGT1A1 (UDP glucuronosyltransferase family 1 member A1)
- HMGA1 (high mobility group AT-hook 1)
- UBASH3A (ubiquitin associated and SH3 domain containing A)
- USP26 (ubiquitin specific peptidase 26)
- PPARG (peroxisome proliferator activated receptor gamma)
- LALBA (lactalbumin alpha)
- NOD2 (nucleotide binding oligomerization domain containing 2)
- PCBP1 (poly(rC) binding protein 1)
- FEN1 (flap structure-specific endonuclease 1)
- SOD1 (superoxide dismutase 1)
- CARD11 (caspase recruitment domain family member 11)
- ALOX5AP (arachidonate 5-lipoxygenase activating protein)
- AR (androgen receptor)
- MTA1 (metastasis associated 1)
- PARP1 (poly(ADP-ribose) polymerase 1)
- FABP7 (fatty acid binding protein 7)
- PPARD (peroxisome proliferator activated receptor delta)
- NR3C1 (nuclear receptor subfamily 3 group C member 1)
- C3 (complement C3)
- EPHA2 (EPH receptor A2)
- USP22 (ubiquitin specific peptidase 22)
- C4B (complement C4B (Chido/Rodgers blood group))
- LPA (lipoprotein(a))
- STAT4 (signal transducer and activator of transcription 4)
- CFH (complement factor H)
- BCL11A (BCL11 transcription factor A)
- CBFB (core-binding factor subunit beta)
- HDAC1 (histone deacetylase 1)
- VWF (von Willebrand factor)
- TOR1AIP2 (torsin 1A interacting protein 2)
- PLAT (plasminogen activator, tissue type)
- AIFM1 (apoptosis inducing factor mitochondria associated 1)
- PCBP2 (poly(rC) binding protein 2)
- PROC (protein C, inactivator of coagulation factors Va and VIIIa)
- BRD4 (bromodomain containing 4)
- XYLT1 (xylosyltransferase 1)
- KDM4C (lysine demethylase 4C)
- TLR7 (toll like receptor 7)
- CCNT1 (cyclin T1)
- PAX6 (paired box 6)
- BCL10 (BCL10 immune signaling adaptor)
- ENY2 (ENY2 transcription and export complex 2 subunit)
- GON4L (gon-4 like)
- SERPINB5 (serpin family B member 5)
- BRD2 (bromodomain containing 2)
- AICDA (activation induced cytidine deaminase)
- F2RL1 (F2R like trypsin receptor 1)
- HNRNPL (heterogeneous nuclear ribonucleoprotein L)
- SIN3A (SIN3 transcription regulator family member A)
- KAT7 (lysine acetyltransferase 7)
- MALT1 (MALT1 paracaspase)
- ESR1 (estrogen receptor 1)
- TP73 (tumor protein p73)
- HSPA8 (heat shock protein family A (Hsp70) member 8)
- TADA3 (transcriptional adaptor 3)
- EGFR (epidermal growth factor receptor)
- H4C16 (H4 histone 16)
- CFI (complement factor I)
- BRD3 (bromodomain containing 3)
- YY1 (YY1 transcription factor)
- NSD1 (nuclear receptor binding SET domain protein 1)
- TNFRSF10B (TNF receptor superfamily member 10b)
- NR2F2 (nuclear receptor subfamily 2 group F member 2)
- EIF5A (eukaryotic translation initiation factor 5A)
- PROS1 (protein S)
- VCP (valosin containing protein)
- WASF2 (WASP family member 2)
- EIF4E (eukaryotic translation initiation factor 4E)
- NEIL1 (nei like DNA glycosylase 1)
- METAP2 (methionyl aminopeptidase 2)
- TLR4 (toll like receptor 4)
- TLR9 (toll like receptor 9)
- NUDT12 (nudix hydrolase 12)
- MLLT3 (MLLT3 super elongation complex subunit)
- POR (cytochrome p450 oxidoreductase)
- IRF3 (interferon regulatory factor 3)
- CTBP1 (C-terminal binding protein 1)
- GREB1 (growth regulating estrogen receptor binding 1)
- APOBEC3G (apolipoprotein B mRNA editing enzyme catalytic subunit 3G)
- CSF1R (colony stimulating factor 1 receptor)
- TADA2A (transcriptional adaptor 2A)
- FGF23 (fibroblast growth factor 23)
- SNCA (synuclein alpha)
- JADE1 (jade family PHD finger 1)
- TNF (tumor necrosis factor)
- DDX3X (DEAD-box helicase 3 X-linked)
- ATXN7L3 (ataxin 7 like 3)
- DZIP1 (DAZ interacting zinc finger protein 1)
- F8 (coagulation factor VIII)
- BST2 (bone marrow stromal cell antigen 2)
- PAH (phenylalanine hydroxylase)
- FLI1 (Fli-1 proto-oncogene, ETS transcription factor)
- GDF15 (growth differentiation factor 15)
- EHF (ETS homologous factor)
- SPINK1 (serine peptidase inhibitor Kazal type 1)
- C4BPB (complement component 4 binding protein beta)
- ADAMTS13 (ADAM metallopeptidase with thrombospondin type 1 motif 13)
- CP (ceruloplasmin)
